protein binding
Homo sapiens, miEAA, miRPathDB GO Molecular function mature

microRNAs (186):
hsa-miR-206, hsa-miR-219a-1-3p, hsa-miR-10a-5p, hsa-miR-4505, hsa-miR-766-5p, hsa-miR-877-3p, hsa-miR-200a-3p, hsa-miR-31-5p, hsa-miR-106a-5p, hsa-miR-93-5p, hsa-miR-17-5p, hsa-miR-30a-5p, hsa-miR-4694-3p, hsa-miR-145-5p, hsa-miR-29c-3p, hsa-miR-3691-3p, hsa-miR-24-3p, hsa-miR-181b-5p, hsa-miR-4799-5p, hsa-miR-324-5p, hsa-miR-449a, hsa-miR-320c, hsa-miR-124-3p, hsa-miR-6833-5p, hsa-miR-186-5p,
hsa-miR-6891-5p, hsa-miR-151a-3p, hsa-miR-215-5p, hsa-miR-493-5p, hsa-miR-196b-5p, hsa-miR-96-5p, hsa-miR-155-3p, hsa-miR-26a-5p, hsa-miR-196a-5p, hsa-miR-615-3p, hsa-miR-130b-3p, hsa-miR-381-5p, hsa-miR-519c-3p, hsa-miR-6132, hsa-miR-1301-3p, hsa-miR-1296-5p, hsa-miR-100-5p, hsa-miR-6825-5p, hsa-miR-342-5p, hsa-miR-524-5p, hsa-miR-6731-5p, hsa-miR-7846-3p, hsa-miR-424-5p, hsa-miR-9-5p, hsa-miR-148a-3p,
hsa-miR-6124, hsa-miR-139-5p, hsa-miR-3153, hsa-let-7b-5p, hsa-miR-3158-5p, hsa-let-7c-5p, hsa-miR-361-5p, hsa-miR-296-3p, hsa-miR-331-3p, hsa-miR-519a-3p, hsa-miR-3928-3p, hsa-let-7a-5p, hsa-miR-324-3p, hsa-miR-200c-3p, hsa-miR-148b-3p, hsa-miR-107, hsa-miR-223-3p, hsa-miR-22-3p, hsa-miR-20a-5p, hsa-miR-152-3p, hsa-miR-222-3p, hsa-miR-192-5p, hsa-miR-3173-3p, hsa-miR-519d-3p, hsa-miR-30d-5p,
hsa-miR-423-5p, hsa-miR-199a-5p, hsa-miR-27b-3p, hsa-miR-27a-3p, hsa-miR-493-3p, hsa-miR-19b-3p, hsa-miR-494-3p, hsa-miR-21-5p, hsa-miR-198, hsa-miR-6753-5p, hsa-miR-203a-3p, hsa-miR-497-5p, hsa-miR-8085, hsa-miR-99a-5p, hsa-miR-20b-5p, hsa-miR-6835-3p, hsa-miR-30b-5p, hsa-miR-224-3p, hsa-miR-1229-3p, hsa-miR-128-3p, hsa-miR-429, hsa-miR-451a, hsa-miR-149-5p, hsa-miR-6732-5p, hsa-miR-92b-3p,
hsa-miR-17-3p, hsa-miR-320b, hsa-miR-877-5p, hsa-miR-708-5p, hsa-miR-2110, hsa-miR-125a-5p, hsa-miR-106b-5p, hsa-miR-505-3p, hsa-miR-6838-5p, hsa-miR-29a-3p, hsa-miR-1180-3p, hsa-miR-744-5p, hsa-miR-15a-5p, hsa-miR-4278, hsa-miR-656-3p, hsa-miR-4756-5p, hsa-miR-6878-5p, hsa-miR-195-5p, hsa-miR-23b-3p, hsa-miR-3162-3p, hsa-miR-5787, hsa-miR-5689, hsa-miR-519b-3p, hsa-miR-3188, hsa-miR-1252-3p,
hsa-miR-133b, hsa-miR-1-3p, hsa-miR-214-3p, hsa-miR-6733-5p, hsa-miR-125b-5p, hsa-miR-182-5p, hsa-miR-34c-5p, hsa-miR-138-5p, hsa-miR-346, hsa-miR-522-3p, hsa-miR-185-5p, hsa-miR-625-3p, hsa-miR-203a-5p, hsa-miR-155-5p, hsa-miR-7-5p, hsa-miR-103a-3p, hsa-miR-30e-5p, hsa-miR-221-3p, hsa-miR-191-5p, hsa-miR-571, hsa-miR-625-5p, hsa-miR-18a-5p, hsa-miR-126-3p, hsa-miR-33a-5p, hsa-miR-652-3p,
hsa-miR-133a-3p, hsa-miR-30c-5p, hsa-miR-3148, hsa-miR-4528, hsa-miR-184, hsa-miR-6836-5p, hsa-miR-4700-3p, hsa-miR-23a-3p, hsa-miR-34a-5p, hsa-miR-93-3p, hsa-miR-18a-3p, hsa-miR-200b-3p, hsa-miR-423-3p, hsa-miR-6804-5p, hsa-miR-4668-5p, hsa-miR-299-3p, hsa-miR-218-5p, hsa-miR-92a-1-5p, hsa-miR-484, hsa-miR-1207-5p, hsa-miR-10b-5p, hsa-miR-765, hsa-miR-15b-5p, hsa-miR-3685, hsa-miR-320d,
hsa-miR-29b-3p, hsa-miR-92a-2-5p, hsa-miR-25-3p, hsa-miR-101-3p, hsa-miR-6739-5p, hsa-miR-19a-3p, hsa-miR-301a-3p, hsa-miR-193b-3p, hsa-miR-130a-3p, hsa-miR-378a-3p, hsa-miR-98-5p
